# Severe autosomal recessive macrothrombocytopenia

Organism: Homo sapiens
Source: Orphanet rare diseases and associated genes

A rare isolated hereditary giant platelet disorder characterized by severe thrombocytopenia and thrombopathy due to defects in proplatelet formation and platelet activation in homozygous patients. Clinical manifestation are recurrent bleeding episodes including epistaxis, spontaneous hematomas, and menorrhagia.

Associated genes (2):
- GNE (glucosamine (UDP-N-acetyl)-2-epimerase/N-acetylmannosamine kinase): disease-causing germline mutation(s), PMID:30171045
- PRKACG (protein kinase cAMP-activated catalytic subunit gamma): disease-causing germline mutation(s) (loss of function), PMID:25061177

Identifier: ORPHA:438207
Parent terms: is a Isolated hereditary giant platelet disorder
